Organism: Homo sapiens
Source: miEAA, miRTarBase mature

microRNAs (19):
hsa-let-7b-5p, hsa-miR-548ah-3p, hsa-miR-548am-3p, hsa-miR-4668-5p, hsa-miR-499a-3p, hsa-miR-548j-3p, hsa-miR-548aj-3p, hsa-miR-21-5p, hsa-miR-135b-5p, hsa-let-7c-5p, hsa-miR-548aq-3p, hsa-miR-26b-5p, hsa-miR-92a-3p, hsa-miR-214-3p, hsa-miR-548x-3p, hsa-miR-223-3p, hsa-miR-7844-5p, hsa-miR-23a-3p, hsa-miR-548ae-3p

microRNA set: MEF2C
